microRNA set: nicotinamide-nucleotide adenylyltransferase activity (GO:0000309)
Species: Mus musculus
Database: miEAA, GO Annotations indirect mature

microRNAs (8):
mmu-miR-466l-5p, mmu-miR-466d-5p, mmu-miR-743a-3p, mmu-miR-149-5p, mmu-miR-466q, mmu-miR-743b-3p, mmu-miR-466k, mmu-miR-466i-5p
